# Slx1-Slx4 complex

Organism: Rattus norvegicus
Source: Gene Ontology annotations
Aspect: cellular component
Evidence codes: IBA biological aspect of ancestor; IEA electronic annotation; ISO sequence orthology

A heterodimeric protein complex that possesses an endonuclease activity that specifically cleaves certain types of branched DNA structures; because such structures often form during the replication ribosomal DNA (rDNA) repeats, the complex plays a role in the maintenance of rDNA. The subunits are known as Slx1 and Slx 4 in budding and fission yeasts, and are conserved in eukaryotes.

Genes annotated directly (2):
- Slx1b (SLX1 homolog B, structure-specific endonuclease subunit): part of, IEA; IBA; ISO
- Slx4 (SLX4 structure-specific endonuclease subunit): part of, IEA; IBA; ISO

Identifier: GO:0033557
Parent terms: is a nuclear protein-containing complex; part of nuclear chromosome
